deNEDDylase activity
Nakaseomyces glabratus CBS 138, Gene Ontology annotations

An isopeptidase activity that cleaves NEDD8 from a target protein to which it is conjugated.

Identifier: GO:0019784
Synonyms: NEDD8-specific protease activity
Parent terms: is a ubiquitin-like protein peptidase activity
Aspect: molecular function
Evidence codes: IEA electronic annotation

Genes annotated directly (1):
- CAGL0C04609g: enables, IEA
